# immature T cell proliferation in thymus

Organism: Rattus norvegicus
Source: Gene Ontology annotations
Aspect: biological process
Evidence codes: ISO sequence orthology

The expansion of an immature T cell population by cell division in the thymus.

Genes annotated directly (1):
- Wnt4 (Wnt family member 4): acts upstream of or within, ISO

Identifier: GO:0033080
Synonyms: thymic T cell proliferation; thymocyte cell proliferation; thymocyte proliferation
Parent terms: is a immature T cell proliferation; part of T cell differentiation in thymus
